PMC5189935-pmed.1002201.s013.xlsx-HR-HER2- Deletion-11Q25 ERBB2
Homo sapiens, Enrichr library Rummagene kinases

Study: PMC5189935
Set type: gene sets mined from supplementary tables of open-access papers
Resource: https://rummagene.com/

Genes (239):
SNX19, RNF26, OR10G8, OR6X1, TLCD5, NECTIN1, RNF214, APOA1, JAML, SCN3B, ACRV1, PATE1, DRD2, GUCY1A2, DSCAML1, FDXACB1, ACAT1, TMPRSS13, PHLDB1, HEPACAM, CFAP68, PAFAH1B2, MPZL3, OR8G5, ALKBH8,
PKNOX2, C2CD2L, PTS, CXCR5, PIH1D2, SLC35F2, GLB1L3, GRIK4, NHERF4, OR10S1, PPP2R1B, NCAPD3, TRAPPC4, PATE2, OR8A1, TIRAP, ETS1, PATE4, TMPRSS4, ATP5MGL, SPA17, TREH, CUL5, USP2, FLI1,
APLP2, SCN4B, CEP164, SC5D, VPS26B, CRTAM, ELMOD1, BCL9L, SLC37A2, IGSF9B, OR8B4, HMBS, DDI1, ESAM, CCDC15, CASP1, PLET1, HOATZ, JHY, CADM1, POGLUT3, ZC3H12C, SIK2, FYRD1, FEZ1,
ABCG4, PANX3, DDX25, NLRX1, NNMT, PATE3, CLMP, TIMM8B, RDX, TMEM225, SIDT2, SORL1, GLB1L2, KCNJ5, ARCN1, ALG9, CDON, GRIA4, EI24, NPAT, ARHGAP32, CD3G, JAM3, RPS25, APOA4,
IFT46, BCO2, SRPRA, TAGLN, EXPH5, SLN, UPK2, KIRREL3, MSANTD4, CHEK1, TECTA, BARX2, VSIG2, ROBO3, SIAE, RBM7, OR8D1, POU2F3, STT3A, OR8B12, CASP4, POU2AF2, DDX6, ARHGAP20, BTG4,
HTR3A, H2AX, SDHD, VPS11, HYLS1, ZBTB44, SIRAL1, OR10G7, CD3E, RPUSD4, OPCML, OR8B3, DCPS, ZBTB16, PDGFD, DRC12, SCN2B, ST3GAL4, MPZL2, SLC37A4, NTM, POU2AF3, HSPA8, TMEM45B, HINFP,
CENATAC, RAB39A, OR8D2, MCAM, FOXRED1, TMEM25, DYNC2H1, ARHGEF12, BACE1, ZW10, CWF19L2, IL10RA, UBASH3B, C1QTNF5, HYOU1, SPATA19, ACAD8, THYN1, OR10G9, NRGN, PCSK7, FXYD6P3, CD3D, CBL, IL18,
OR8B2, DDX10, NKAPD1, ATP5MG, FXYD2, HTR3B, BUD13, POU2AF1, UBE4A, APOA5, TMEM218, MSANTD2, ATM, ADAMTS8, NFRKB, APOC3, ADAMTS15, TTC12, OAF, CRYAB, TMPRSS5, PRDM10, CASP12, DPAGT1, ZPR1,
OR8G1, KMT2A, DLAT, KCNJ1, SIK3, NXPE2, ROBO4, DIXDC1, ST14, TBCEL, TEX12, FXYD6, OR10G4, B3GAT1, OR8D4, GRAMD1B, ANKK1, TTC36, AASDHPPT, LAYN, NCAM1, PUS3, CASP5, TRIM29, REXO2,
CLDN25, THY1, HSPB2, OR4D5, NXPE4, KBTBD3, FDX1, VWA5A, USP28, ZNF202, BSX, OR8B8, MFRP, FOXR1
